# cellular response to ionizing radiation

Organism: Homo sapiens
Source: Harmonizome dataset GO Biological Process Annotations 2025
Set type: biological process
Association: gene-biological process associations from curated gene annotations
Measurement: association by literature curation

Any process that results in a change in state or activity of a cell (in terms of movement, secretion, enzyme production, gene expression, etc.) as a result of a ionizing radiation stimulus. Ionizing radiation is radiation with sufficient energy to remove electrons from atoms and may arise from spontaneous decay of unstable isotopes, resulting in alpha and beta particles and gamma rays. Ionizing radiation also includes X-rays. (Gene Ontology, GO_0071479)

Genes (54):
- KDM1A (lysine demethylase 1A)
- RAD51AP1 (RAD51 associated protein 1)
- TP53 (tumor protein p53)
- FIGNL1 (fidgetin like 1)
- HUS1 (HUS1 checkpoint clamp component)
- CRYAB (crystallin alpha B)
- RRAD (RRAD, Ras related glycolysis inhibitor and calcium channel regulator)
- NUCKS1 (nuclear casein kinase and cyclin dependent kinase substrate 1)
- TNF (tumor necrosis factor)
- BLM (BLM RecQ like helicase)
- PRPF38B (pre-mRNA processing factor 38B)
- SPIDR (scaffold protein involved in DNA repair)
- BABAM2 (BRISC and BRCA1 A complex member 2)
- SERPINA2 (serpin family A member 2 (gene/pseudogene))
- NIPBL (NIPBL cohesin loading factor)
- TSPYL5 (TSPY like 5)
- EEF1D (eukaryotic translation elongation factor 1 delta)
- LIG4 (DNA ligase 4)
- ECT2 (epithelial cell transforming 2)
- RPL26 (ribosomal protein L26)
- GRB2 (growth factor receptor bound protein 2)
- ATM (ATM serine/threonine kinase)
- HRAS (HRas proto-oncogene, GTPase)
- RHNO1 (RAD9-HUS1-RAD1 interacting nuclear orphan 1)
- XRCC6 (X-ray repair cross complementing 6)
- INO80 (INO80 complex ATPase subunit)
- SWI5 (SWI5 homologous recombination repair protein)
- BRCC3 (BRCA1/BRCA2-containing complex subunit 3)
- MAPK14 (mitogen-activated protein kinase 14)
- YAP1 (Yes1 associated transcriptional regulator)
- MAP3K20 (mitogen-activated protein kinase kinase kinase 20)
- BRCA2 (BRCA2 DNA repair associated)
- RHOB (ras homolog family member B)
- RAD9A (RAD9 checkpoint clamp component A)
- RAD51 (RAD51 recombinase)
- CDPF1 (cysteine rich DPF motif domain containing 1)
- INTS7 (integrator complex subunit 7)
- SIRT1 (sirtuin 1)
- MDM2 (MDM2 proto-oncogene)
- IFI16 (interferon gamma inducible protein 16)
- TMEM109 (transmembrane protein 109)
- BRCA1 (BRCA1 DNA repair associated)
- RAD9B (RAD9 checkpoint clamp component B)
- XRCC5 (X-ray repair cross complementing 5)
- CLOCK (clock circadian regulator)
- TLK2 (tousled like kinase 2)
- WRN (WRN RecQ like helicase)
- GADD45A (growth arrest and DNA damage inducible alpha)
- BARD1 (BRCA1 associated RING domain 1)
- PRAP1 (proline rich acidic protein 1)
- CNOT12 (CCR4-NOT transcription complex subunit 12)
- TANK (TRAF family member associated NFKB activator)
- HSF1 (heat shock transcription factor 1)
- KDM4D (lysine demethylase 4D)

Link: http://amigo.geneontology.org/amigo/term/GO:0071479
